aprotinin pharmacodynamics pathway
Homo sapiens, Rat Genome Database Pathway Ontology annotations

The pathway of aprotinin-target interaction and of the biochemical or physiological responses to drug. Aprotinin is a serine protease inhibitor of trypsin, chymotrypsin and others. Genetic variations can cause differences in the response of the organism to the drug.

Identifier: PW:0002223
Parent terms: is a aprotinin drug pathway
Evidence codes: EXP inferred from experiment

Genes annotated directly: EXP from SMPDB (20):
- COL1A1 (collagen type I alpha 1 chain)
- F10 (coagulation factor X)
- F11 (coagulation factor XI)
- F12 (coagulation factor XII)
- F13A1 (coagulation factor XIII A chain)
- F13B (coagulation factor XIII B chain)
- F2 (coagulation factor II, thrombin)
- F3 (coagulation factor III, tissue factor)
- F5 (coagulation factor V)
- F7 (coagulation factor VII)
- F8 (coagulation factor VIII)
- F9 (coagulation factor IX)
- FGA (fibrinogen alpha chain)
- FGB (fibrinogen beta chain)
- FGG (fibrinogen gamma chain)
- GGCX (gamma-glutamyl carboxylase)
- KLKB1 (kallikrein B1)
- PLAT (plasminogen activator, tissue type)
- PLG (plasminogen)
- VKORC1 (vitamin K epoxide reductase complex subunit 1)
